Transcription factor: MAFK (MAF bZIP transcription factor K) (part 1 of 3)
Species: Homo sapiens
Database: TFLink, small- and large-scale evidence

Targets (9886):
REST, NF1, OR5M11, TM9SF3, PPARD, STRADB, UAP1L1, M6PR, HTR2B, IMPDH2, ASB7, KLHDC2, ANTXR1, ZNF396, PTPRH, SH3BGR, CKAP2L, TRBJ2-4, C19orf12, RYR2, USP7, NCBP2, CFAP36, EXO1, S100A16,
TM2D2, LTF, PISD, FBXO41, CDK16, OR1J1, ZNF322, SCYL1, CAPN7, RHOBTB3, CFB, F2RL1, IGKV1D-8, GMNN, MTRNR2L8, MPRIP, RABGGTB, DENND1A, LNP1, PEBP4, CCDC127, ALG10, LURAP1L, AQR, CCBE1,
TRA2A, SDR9C7, UBE4A, ANGPTL4, KDM4B, TEAD2, TOMM40, TFAM, MAPK14, HMG20A, EHMT1, DHRS3, FBXO8, PLA2G15, FRAT1, ABHD12, BCL2L1, KIF13B, TPSG1, NEDD4L, SIRAL2, BUB1, HSPD1, CLDN12, PSMD4,
USF1, CTR9, PPP1R10, EIF3H, VAPA, NUDT3, CAMSAP1, DENND10, CDKN2AIP, GRK4, FAM227A, RAB29, RIPOR1, PSAP, CPNE8, EEF2K, MGAT1, SEC11A, METAP1D, CRKL, SPTY2D1, WASHC4, EIF4A3, ATF1, IL2RA,
AK3, BBC3, OR2A2, ISOC2, BTAF1, UBE2W, PGPEP1L, SKP1, PPIP5K2, RILPL2, MANF, PC, CNPY4, ACER2, ATG16L1, C5orf52, XRCC3, CCDC13, RARA, ARPP21, CAP1, TOMM6, MYH3, ANKS3, IRX6,
GLUD1, SRRM4, EFCAB7, CTSH, ZNF232, IRAK1, KRT40, NEIL2, FTL, NIPAL3, SLAMF9, WWTR1, EARS2, GINS1, BRF2, WAPL, AZIN1, RLF, ATP5PF, PABPN1, KRT8, MNX1, ISG20L2, SULT1C4, LETM2,
OST4, SEC16B, NEK1, MEST, CPED1, NKTR, SLCO1B1, SH2D3C, AAR2, ECI1, SLC15A3, ADGRE2, TMEM271, DAZAP2, PSME1, PDE3B, HACD2, XRCC5, TNFAIP3, MIA-RAB4B, PDIA6, NLRP11, PLRG1, ZCCHC9, EME1,
C5orf24, ADH5, GSTO1, NAP1L2, DLX5, PNPLA7, BBS1, GDI2, ABCB9, FSBP, SLC4A2, ACTMAP, TCF3, HBP1, CSF2RB, RGS20, CBR4, DNER, KAT8, IGLV9-49, IL17D, DNAL1, IRAK4, ARID4B, CENPF,
RALA, FGF18, MZT2A, METTL18, FANCD2, SNAP29, C11orf98, MED1, TTL, SH3GL1, FAM149B1, ZNF682, EGR1, PKDCC, GUCY1B1, IRF5, ERVK3-1, RBM41, OSGEP, TRAJ14, TMEM230, SLC25A27, ZNF564, WDR43, PAF1,
CEP89, RAD18, PLEKHA8, PPP1R3D, IPO11, CABLES2, PCDHB16, TFIP11, SCN10A, CFAP96, NINJ1, CWC15, SNTG2, FOXRED2, THADA, SSU72, SEMA6C, KIF16B, PFKM, OSBPL3, RPS10, PRMT2IP, BSX, TTR, EIF6,
PTGR1, EIF2S3, TMEM45A, ST3GAL5, IL1R1, APOBR, SIGIRR, FAM111A, KRT10, DESI1, KHDC4, CFI, CPEB2, TNS3, APTX, GGCT, LRP4, WDR5B, DNPH1, LAMC1, SLC17A5, HSPA4L, CD69, ZNF501, KLHL7,
PCDH18, DUSP12, CES4A, TTC19, DDX17, AFTPH, FSAF1, SCPEP1, ZNF395, AGTPBP1, ZNF790, MTHFD1, LRMDA, YWHAG, PPP1R15A, RSBN1, DUSP2, AQP6, RNF7, LRRC40, TXNL1, SLC19A3, GPATCH4, SLC12A7, BMS1,
ZNF12, C9orf85, YIPF3, CCDC9, ITGB1, FBXO9, LYPD2, H2AC11, CRABP1, DNAAF19, TDRP, ANKMY1, PHLDA2, PRR11, C15orf40, CUTC, IREB2, CPA4, ANKHD1, LITAF, SLC25A24, ZNF350, FILIP1L, CSRP2, CNST,
PIK3R4, LAMA5, MCM6, TBC1D19, CRBN, SLC15A4, ONECUT2, CCDC7, ZNF761, ZNF134, PLPBP, ZNF547, PPP2R2B, CHIT1, CLEC4C, SHF, PASK, CCDC9B, CPVL, GTF2E1, PIK3CA, SMIM3, PIAS3, ZNF226, LRP11,
SIKE1, SOX12, TBK1, ZNF639, PRIMPOL, BLTP2, ACVR2A, ACRBP, TLCD1, SRRM5, DDI2, MARCHF3, RPAIN, SPMIP5, SMARCE1, BCAT1, CCDC171, LIMK1, AGA, BCL2L11, LEFTY2, RSL24D1, NME1, WDR83OS, UBE4B,
THOC5, OR10G3, PTX3, PPP1CB, ACTA2, DAPL1, DCAF4, STMN3, CDKL1, DPM2, ZNF20, DTL, VPS33B, SLC22A11, TAF10, CAGE1, OR4E1, ZKSCAN4, ZFYVE16, TSPOAP1, SPDL1, PXYLP1, GPN1, CCNH, RTN4RL1,
PARP3, VCF1, HSPE1, SMC2, ZNF175, AMPD3, CCNO, KCTD11, TXNDC9, GLIPR1L2, TIMM21, PACS1, PRB2, DGKA, GPRC5A, DMAC2L, DCAF7, NIF3L1, DAB2, EIF3M, HNF4G, DUSP14, WDR1, P2RY1, AGPAT5,
C1QB, HNRNPM, NFKBIZ, SDHC, CCDC86, TLE6, PROKR1, CUX1, PHF20, CFAP70, ADPGK, IBTK, ZNHIT6, STAT3, KCTD2, CNEP1R1, TRBJ2-1, HSPB2, GCNT2, PAPSS2, GOSR1, DNMT1, DPAGT1, C20orf141, MAML3,
TGFBR3, PANX1, TRAPPC14, NUFIP2, NFE2L2, MOCS2, DSTN, ZKSCAN3, CD86, TMEM94, EXOC3L4, SPG7, HROB, TLCD3B, TUBB4A, ZBED5, ALDH5A1, EYS, FGGY, EDEM2, RC3H1, TMEM135, AVL9, RNF41, RPS24,
PNLIP, RETREG3, SCARA5, PLAAT4, DYNC1I2, YDJC, KLRG1, ACSF2, PDLIM2, FAM184A, ALAD, PEX14, AATF, LY86, DEFB134, TSPAN4, PPP1R26, PAPOLG, PPP1R12A, MIX23, EEFSEC, MRPL18, INSC, PIK3R1, ARPC5L,
NCOA7, BAIAP2, CLEC14A, MORC4, ATF7IP, TTC3, UBXN1, PIGF, CDC25C, PHB1, DAB1, TPO, ICE1, PGBD2, ST6GALNAC6, DMKN, SLC35D3, UBE2A, BTRC, TMEM256, SCML1, RHEBL1, TMTC2, SLC3A2, PHF5A,
LEMD1, TANGO2, ADGRV1, TBCC, DHRS7, FCGRT, TRAF7, RAP2B, AP4E1, LZTS3, ZNF141, DENND3, CAPN2, ZNF354A, CD248, CEACAM7, ATP5MGL, KCNF1, FOXA3, NDUFAB1, DNAJB5, C15orf62, HES7, IPPK, TBC1D14,
NSMCE1, DBF4, ZER1, TSLIG3B, B4GALT4, TCFL5, KCTD20, SDC1, GSTA2, RCC2, GRSF1, AIM2, DTD2, SETD6, KRTAP4-12, TXK, JAZF1, GADD45A, CWF19L2, SEC24D, TUBGCP5, SLC30A6, RPS6KA1, SAAL1, EXTL1,
ANKRD1, TMEM41A, NUDT7, PYGL, RNF186, VAC14, CHST11, GZF1, ING4, TMEM68, TARDBP, ANKRD23, CEBPA, LRRC49, ZNF474, TMED4, ATG9B, SNTB1, RPUSD2, SLC35B3, EPG5, TRAT1, TACC3, RPL24, MBNL1,
COL12A1, TMEM63C, DUSP9, FUBP1, ZNF106, TULP2, YWHAE, GNPDA2, AK5, RPL34, AASDH, L3MBTL1, CREBZF, YTHDC2, AP5S1, CXorf38, HOXB9, SEC14L5, USO1, S1PR3, AGO2, PDGFRB, P2RY6, GDA, RPS27A,
DDX5, TRIB3, SLC6A6, RAD23B, MAPT, PHC1, ARHGAP33, PFN1, NCOA2, ZNF581, PMM1, RHCE, RAB39B, RPL26, DIDO1, KRTCAP2, LRRC61, MIB2, MRPS16, SPIRE1, GTF3C4, TMEM217, FAM222A, PSMA8, SLC25A42,
SPRY4, GFOD2, USE1, SLC30A5, KDM4D, HECTD1, LINC03043, RBM44, RNASEK, SESN1, RPS8, OR5B2, HOXC4, POP1, HNRNPR, CKAP2, RASAL1, DMAP1, YAE1, PFKP, DDX11, DHX8, JMY, SPRTN, KRT38,
SENP2, FCMR, TRAK1, WDR62, PRELID3A, SOST, MS4A6E, PRRG2, PLCB1, RNASEH2B, ZNF763, INTS12, TACO1, ALDH3A2, RPL7L1, CCDC102B, SLC45A2, SLC29A2, UNC119, ZACN, LRRC9, ATP13A4, TUBE1, MRPS14, SAG,
MRPL47, CMTM6, SCMH1, DYNLT1, FAM149A, ABI1, MTHFS, GFM1, TJP2, SRD5A1, DPH3, ODF2L, CDH5, ABAT, TRIM7, EIF3G, NEK2, POLN, SOX9, RASSF8, PCK1, PLEKHF2, CALU, OR4K2, COXFA4L2,
ATP5MC1, CCL5, ATXN1L, RNF212, SNRPD2, MT-CO3, LACC1, PNN, ZNF620, ZNF510, ARHGAP26, INO80E, DAP3, KHDRBS2, ALG8, LY6K, IGLV3-10, OR1L4, COL1A1, USP51, RPL15, UCHL1, PLK2, SLC25A33, ZBP1,
SOX10, VNN3P, IL23A, IKBKB, ID2, PTPN13, MRPL48, CFAP410, HERC5, UBQLN2, ECE1, ATOH7, RUBCNL, HIGD1B, MYL5, CIART, CPSF4, MYO5B, RPL36AL, DUS2, SUGT1, PSRC1, SLC17A1, VMA22, MIA3,
RCAN1, KLC1, HDAC8, PLEKHM1, FAM76B, TAF7, IL10RB, CXCR6, ZNF664, FHOD3, ST8SIA3, SF3B3, SURF6, DOLPP1, HOXC11, GAS6, TLR9, UBE2D2, CNOT8, SDR39U1, CFAP119, RPN1, PHF21A, CDC42SE1, TRPC6,
LRRTM3, RNF145, FIRRM, PELI3, SUPT5H, CCAR2, VWA7, TSBP1, CLEC2B, HMMR, IGLV4-69, GTF2A1, CYB5D1, ENTPD4, CYB561A3, ZBTB34, CPT1C, AKR7A2, ISG20, MAS1L, DTD1, TRMT2A, ATG4B, GFI1B, RLBP1,
RBKS, DDIT4, PNMA8B, ANXA1, PPP4R1, INCA1, KLHL38, NLE1, DNAJC28, GNG2, OSBP2, ATAD5, ALDH7A1, INTS2, NR2F1, SRPX2, ZNF484, MAU2, IGKV5-2, IGLV3-22, ADCK2, PLCB4, TBCE, MTMR12, CCDC88C,
SP8, ATP6AP1L, UBE2E2, PRAME, PLEKHG4, MOSMO, UPP1, CBLB, ARMC7, CIMIP5, ZNF878, PCNT, PRDX1, UGT2B4, TEDC1, C19orf38, TRUB1, IGLV11-55, SLC30A1, FOXJ3, TXNL4A, RXFP1, ATP5F1D, BACE1, SMAD2,
LMO4, DROSHA, FBXW11, FBXO17, CASP9, SLC12A5, NYAP1, DUSP10, FBXO16, BOC, RPA3, SF1, RAD51C, TRABD, VIM, MYLK3, ORC3, HARS2, TBC1D2B, WASF2, MAVS, HMBOX1, RGS9BP, ZEB1, RCBTB2,
BRAP, PAPSS1, FLAD1, SLC13A4, RPL6, MROH6, TCEAL1, ADIPOR2, MTRFR, TMEM50B, DCP1A, AADAT, MAP4K5, MED19, TNIK, TUT1, HSD17B6, SHLD3, GLT8D1, USP3, BOLA1, PPRC1, SHPK, JKAMP, ZNF830,
PARL, ZNF668, PGAP1, DYNC1LI1, VDR, NEUROG2, GPALPP1, GNPTAB, CFAP61, CENPC, SLC12A8, PNKP, HPF1, FNDC11, GLTP, YIPF7, HEATR5A, DLGAP4, STK31, TAP2, LRRC17, ABCB10, GLRX3, APBB1IP, SLC7A2,
ART4, LBX2, ACTB, CLK2, ZFAND4, GMEB1, USHBP1, BTN3A1, EEF1AKMT4, RBMX2, MLST8, PTDSS2, TFEB, MTCP1, SIL1, RIN1, ETV5, PLTP, TMPRSS5, CLCA2, ESF1, PRR29, DPF3, DDX39A, TRIT1,
FAM76A, DRAM2, SCFD2, RPA2, PPIA, RPS21, MRPL32, TMEM143, UST, SUCLA2, NCLN, COL5A2, GRAP, ALG2, SYNJ2BP, ZNF700, FGF13, TNRC6C, TNFRSF10A, NECTIN2, ARF3, GRK7, DENND5A, GATAD2A, PMPCB,
MAP2K1, TWF2, P2RX6, ZFP91-CNTF, BMP2K, ATF4, NEUROG3, MRPL4, ZMPSTE24, KRT80, KCTD7, CT45A3, SOAT2, LRRK2, ELMO1, ERCC1, GRM5, CALCOCO1, POLR3B, SPC24, RAD51B, RBM4B, FOXH1, HTD2, CALB2,
WFDC13, ZNF319, CEPT1, STOML1, ENPP4, USP49, INTS7, GLG1, ZCCHC14, RMDN3, RNASEH2A, METTL25B, SIX2, RNGTT, RAF1, TSPAN5, CYP20A1, PINK1, UBR1, TRIM67, LRP1B, MKKS, ABI3BP, GRK6, STX18,
DHODH, POLR1E, ARID2, ONECUT3, TCEANC, RPS27L, TMEM127, ZNF277, EZH1, EXOSC8, PEPD, KIDINS220, AOPEP, PIH1D1, HSPH1, TMEM265, AKR1D1, SLX4, GATB, MTA2, KIFBP, SEC24B, EXO5, FAM187A, LSM7,
PRRC2B, GDAP1, MACO1, SNRNP70, ARK2N, TMEM209, MBLAC2, CENPH, EEF2, C11orf40, H3-3A, NUP155, PADI4, DDX42, RCBTB1, CCDC38, PIKFYVE, ACAD8, DENND4A, IRF2BPL, ERBB2, HNF4A, HAT1, PATL2, ABCD1,
AIMP1, CSTL1, RAB33A, MGST2, UGGT1, C1QTNF2, PXDN, TMEM131L, PER1, ALG9, KIR3DL3, MED30, MIPEP, CADM1, ECI2, GPLD1, GJB2, ERG28, PINX1, ACP5, SMR3B, KCTD9, OR9A4, RAP2A, ANKRD28,
TMEM170B, COG8, VPS9D1, CCNDBP1, SH3BP4, CDH1, TRMT5, IFT56, F2, FARSA, MYO1E, RSAD2, CARINH, SRRM2, AIFM2, RNF121, H1-6, ATG2A, SHE, MTMR3, RPL36A-HNRNPH2, NTHL1, KLHL30, NIPAL1, PAK2,
CLCN6, NOP58, PRMT5, ANO3, FCF1, NAV3, PPIC, TMEM123, NXPE3, MTIF3, ZNF514, TMEM239, NUP42, ALCAM, SPATA21, HERC1, CGGBP1, DBT, LPIN3, CHRNA4, H6PD, GPBP1, ACOT2, VGLL4, PCDHA10,
PTGER2, CIC, PPWD1, REV1, DNM1L, LAMA3, GRB7, PTGDR2, RASSF2, ZNF37A, FPGT, ATP10B, TRDMT1, BUD23, RBM27, PFKL, RNMT, ACADM, PCNP, RAB12, SWSAP1, PDE6B, G6PC3, RETSAT, YPEL5,
CCDC186, STARD6, SWT1, DNAJC16, FBXL20, JPH3, HSH2D, CDC6, SRSF6, SLC44A1, DGAT2L6, URB2, FAM107A, RORA, CDC45, PLA2R1, VWA5A, RFK, MAT2B, CAT, XRCC4, TRAJ24, ANP32E, PRRC2C, TSEN34,
AANAT, VPS18, ASF1B, PPP2R3C, OAS1, CTNNA2, PIK3CB, GOLGA1, IWS1, PCIF1, RNF38, ADAT2, ABCC4, TSLP, LCMT1, LYRM1, TEKT3, ARMC10, GLMP, ATP6V1E1, MICALL2, OTUB1, SRSF5, ORC2, CYBC1,
KANSL2, FOXG1, CAVIN2, TSLIG1, NHLRC3, TTLL1, DHTKD1, NLRC4, TYSND1, DHRS13, ADPRHL1, RAB5IF, TMT1A, TIPARP, CCDC59, EMG1, LGALS3BP, MYO1D, SAC3D1, ABI3, C22orf39, FDFT1, NFATC2, AGTRAP, PRLHR,
ABRACL, ANKAR, STATH, CDK13, MAP1A, SIRT4, IMMP2L, HSD3B7, PHYHD1, ZSWIM9, CHEK2, KCTD15, PRPF38B, PEDS1-UBE2V1, ZNF292, ZNF628, CTNNBL1, GATAD2B, LSM2, CDK2AP2, SYTL3, HDAC10, GTF2H3, TRIM9, ZNF276,
SSTR5, RELA, TTC7A, RALGAPA1, ZSCAN32, SMG8, METTL13, TADA1, MYOD1, RARS2, MRPS27, BRWD1, CTNNBIP1, LRP3, DBX1, ADAMTSL2, MYBPC1, TECR, STAU1, NBR1, MOSPD3, POLG, GPR15, SYS1, CCDC69,
TRMT10C, SMIM14, ABCA7, TENT5C, ADSL, KLHL41, TGFB3, ZMAT3, STON2, PEX1, ZNF449, IDH1, MBOAT7, HIRA, ZNF689, MAP2K6, TRBJ2-5, TRIM59, TGFBR2, P4HB, HSPA9, RPL18, ZNF76, SF3B1, MUC1,
AHI1, ZNF580, RFX1, DNASE1, RAPGEF3, FEZF1, SLC39A13, GNPTG, ACIN1, SLN, TMEM25, BAHD1, NME3, ZNF571, INTS14, BCL2L2, PARPBP, SRC, CHCHD2, OR8J3, IER2, GNMT, CCN2, IL17RD, AKAP6,
ZNF302, FAN1, ZNF556, GNG4, MIA, ZNF101, ZMYM6, DSPP, GSAP, AKT1S1, CUL7, POMT1, TEAD1, CHST7, DDX56, KRAS, YY1AP1, CRYBA4, ZRANB3, GARIN5A, LYPLAL1, BOD1L1, FAM43B, NDUFB3, ALDOA,
NUDT2, YJU2, SEMA4C, PTOV1, STAP2, TMEM43, RAD9A, PLEKHM3, WDR77, IL18RAP, COX20, BCAP31, RPS6KB1, CDIN1, DDX6, PITPNM3, CCDC117, ATG3, LRCOL1, CDH3, TNFRSF1A, SKAP2, KIAA1143, MECOM, DOCK4,
ZNF253, IFT81, DHX9, GOLGA7, HECA, MRGPRX1, GTPBP2, PSMC3, CHN2, RUSC1, SIDT2, HEMK2, NEK3, LIM2, CXCL13, NDUFV3, DNAH7, FITM2, ZNF543, CLN5, LIPJ, TM4SF4, ABCD3, IFRD1, RRM2B,
ZNF8, CLCN3, ARIH2, CYBRD1, CCDC122, CFAP91, TAPBPL, TLN2, LCORL, NOXA1, GRM4, SPTLC1, TRPV3, NFE2L3, TEX29, TRGV8, CRYGA, TMEM40, HTR1D, CEP164, GJA1, CDADC1, SMIM22, CDYL, HMGA1,
ORC4, TSC2, CHRNE, RIPOR3, IL7R, LRRC27, EEF1G, SYNGR4, SNAPIN, NABP2, OR2T3, RGS18, KIAA0930, THYN1, SP140L, HELB, GPR62, SLC36A2, MTRNR2L1, ZNF655, EDAR, GALC, DIAPH1, ASH1L, TRDV2,
TXN2, MRPS31, CYTIP, ZIM2, CCKBR, FAM120AOS, PITX2, SNX21, TCIM, KMT5C, USP20, ZNF608, FGFR2, ATP10D, SFXN1, MAL2, ADCY2, MPZL3, DNAH5, HECTD4, CCT7, ECPAS, SBF2, CSTF3, NR1H3,
SRF, ARHGAP18, ZSCAN5A, SCGB3A2, BTBD3, TDH, SPAG5, BMAL2, ARL5A, PLIN1, ACY1, PPP2R3B, TAF12, ARHGEF33, RPS23, TRIM11, DYNLRB1, TCTN3, TYMP, NDUFV1, GATC, DAPK3, ZNF589, CKS1B, MUL1,
FBLN7, SLC45A4, ATRAID, PDRG1, TMEM214, ANGPT1, EEF1B2, TRBC2, ENO2, IFT80, ZNF638, EXD1, ENKUR, FLNC, AKAP9, FAM110A, MAPRE2, C16orf95, DNTTIP1, GEM, CBX4, MPDZ, NPAT, SPINDOC, SPG21,
UNC45A, SNX22, ITPKB, TBX1, RAB5B, RPUSD3, POP4, VPS4A, CYRIB, INTU, UVSSA, SELENOP, CDC50A, CCT2, NOA1, CRYAB, DUSP5, BRME1, RALY, TRIM65, ZNF579, KCNQ2, BEND6, DERPC, KCNIP2,
COMMD9, GYS1, PRNP, KDM2A, CPN1, TTBK2, XRN1, GLRA3, SLC23A3, PCNX4, LIG1, RASGEF1C, ZC3H3, TDP1, TRBV29-1, HEATR5B, SRSF7, DMGDH, MGRN1, SLC41A3, RBM48, MIDEAS, FBXL19, ZNF214, PIM2,
SEC24A, CAMKK1, FAM181A, SACK1E, PRELID3B, PAFAH1B3, ZNF260, SUCLG2, GSK3B, MPHOSPH8, SLC67A2, ARHGDIB, MYG1, RELN, RFX5, DDX60L, FBXO15, HOXB7, HLA-DRA, CYB5R3, ACSM4, PLCD3, ALDH6A1, METTL4, LAMA4,
DMRT1, PRKD3, VPS33A, ASXL2, FIG4, ZNF25, MIS12, WRN, HEPN1, HNRNPD, PFKFB2, TPRN, PARD6A, PKHD1L1, GPHRA, NBPF1, EPM2A, DNAJC11, SLC2A10, DLC1, MNS1, INO80D, OR10H4, KIAA0586, IMP3,
CDHR1, BRINP1, ENPP5, PCBP1, FAM174B, ITGA7, CDCA5, CDK5RAP1, HSPB2-C11orf52, SLC12A6, MRPL27, PBK, AP3S1, NPW, DDX28, FGFR1OP2, DHX37, PYROXD2, DKK2, H2AC4, CTTNBP2NL, CDK11A, CNNM3, FAM53C, UMPS,
ANKRD42, PNOC, COL11A1, NMNAT1, PPFIA3, KIFAP3, C1QTNF6, DUSP26, SPI1, ALS2, ADI1, ICAM2, B4GALNT1, KLHL24, FHL2, EIF2AK1, SMARCC1, ADGRF1, NT5DC1, CABYR, DCUN1D2, PHB2, OTOGL, ONECUT1, ANAPC16,
EPHX4, COQ8A, PDCD7, SCYL2, MDN1, AAMDC, AGFG2, CRIPT, CNTNAP2, ZFR2, SERPINE1, TSSC4, BAG6, DCAF13, NBDY, GOLT1B, ADAM19, COLGALT1, CLIC4, DDX3Y, CPO, LY6H, RTN4, AIRIM, ZNF600,
ARMCX3, NCKIPSD, MTHFD1L, RTTN, PTP4A2, DUS3L, CD6, RALGAPB, STPG2, ASH2L, MTR, SEPTIN11, ANKHD1-EIF4EBP3, SH2D4A, CDKN2C, PEX11G, PRPSAP2, MDH1, FTSJ1, MBD3, MTMR4, TTC16, ARHGEF10, NOP2, PSMC5,
ACTG1, SMC4, RTN3, STK4, PIK3C3, DIMT1, CCNT1, IDS, IFNGR2, EIF2B1, TXLNG, SCNN1A, PRDX6, ENAH, ZNF142, EEF1A1, DNMT3A, SFTPC, PCDHGC3, TMCC1, ZNF691, OR4X1, NUP85, PIDD1, SLF2,
GPR35, CTNND2, LMAN1, ZFPM2, PDE4D, MPI, POLE4, KCNU1, TESK1, CTSO, TPST2, CCDC150, FAF2, WDR7, TRDC, CARNMT1, EFCAB14, RPLP1, CCND3, ADD2, ORMDL1, POFUT3, PRDX2, DHPS, ZNF74,
GINS3, REXO1, BTBD7, GRPEL2, PLSCR4, OOSP4A, TRNP1, SEC22B, TMEM41B, AKAP7, TUBG1, CSK, CA13, SPAG1, PDS5A, SIRT3, AKNA, PKD2L2, PARP2, CSRNP3, ABL2, SMARCD3, RABAC1, MBD4, SNX1,
PGAP6, DEAF1, DPY19L3, WDR87, H2AC20, HNRNPL, NPHP3, TAS2R1, NOLC1, TTK, TMEM126B, ATG10, ZNHIT2, BFSP1, ZC3H7A, UFSP2, ELP1, SH3BP5, ANTXR2, AMDHD1, SIRT1, ATM, GFOD1, SACK1G, RFLNA,
ANKS1A, DUSP28, ZNF747, GNPNAT1, C6, NDUFAF5, GLA, EIF2S2, H2AC21, CHMP5, SNX15, ACKR2, MYO15B, PSMC2, GALNT7, POLR2F, LCP1, PRNT, ARID3B, HIF1A, BBX, C1orf74, TMEM87B, NUP37, IGSF10,
GSDMD, AP2B1, B4GAT1, PCNA, MYO5A, TP53INP2, METTL16, MRPS18A, MAG, PTCD1, RBBP4, CFL1, CFAP144, PVALB, PIERCE2, ALOX15, RPL13, DNAJB1, SLC7A8, C4orf36, POMP, CCL3L1, BLNK, ZNF563, UQCR11,
RP1, PRAG1, PSMC6, TMEM198, STEEP1, PCGF2, ZNF185, BRD9, AMOTL2, TAX1BP1, PDE11A, NRL, NEUROG1, CLN8, SETBP1, TLR7, PIK3C2A, GANC, IGFALS, SHLD2, SETD2, DST, SHC1, GNL3L, MDH2,
NRDC, PRR4, GMFB, CTSA, CLEC2D, KTN1, DPH7, PI4KB, TGM7, MAJIN, MTG2, RPS3, MARCHF6, IL12A, ARL2, DCTN5, EIF4B, PLEKHA7, TENM4, FEZ2, ZNF417, DAAM1, PERP, ACOT13, R3HDM2,
CCDC18, PRDM11, HSPA4, CUEDC2, PTMS, P3H1, MS4A1, PEX13, PI4K2A, TUBB1, FERMT2, AIP, PDCD10, FBXL18, FOCAD, ZSCAN21, AMZ2, ATP6V1D, TMEM229B, WBP4, ELL3, ZBTB17, CA10, FBXO3, NRXN2,
SLC6A19, FKBP11, EDIL3, EXOSC6, GID4, TTLL12, SLC25A4, ZBTB48, MAZ, KATNB1, WASHC3, CD300LG, ESPN, MOB4, UBE2E1, LTO1, RPL28, MOB1A, GPSM1, RABEPK, DCX, PITX3, MLYCD, SFR1, NDUFAF7,
BABAM2, FAM114A2, DOK4, N4BP2L2, TMEM278, GDPD5, ACY3, C1orf21, RBM28, RBBP5, HIKESHI, GNAT1, E2F6, RASGRP4, ADAMTS18, PCGF1, TM4SF1, S100Z, CFAP20, SPOUT1, TRABD2A, IL32, ZNF862, MITD1, RNPS1,
XDH, BTBD1, COX7B, IL3RA, LRP10, TIGD7, ROBO4, KLF10, RMDN1, TMEM120A, MTHFSD, GPR135, NECTIN3, TAS1R3, CAMKK2, PHC3, SMARCC2, HOXA1, APH1A, LPAR1, RARG, MR1, DLG2, PRPF31, FSHB,
WDR73, SMARCD2, FKBPL, HEXB, RGS17, MSRB1, POR, HPS5, TMPRSS11D, NUSAP1, JARID2, RGS22, MPV17, CNNM2, TMEM232, MPP7, GPR107, NPRL2, ZNF250, CARF, KLHL33, MAP3K8, SPG11, SULT2B1, BHLHA9,
PRELID1, TPD52L2, AIG1, PAXBP1, PIGB, MEIKIN, SSX1, MAPK9, NOL6, GDE1, FOXA2, COA5, STRN3, C9orf43, MRPL9, TMEM106C, ZNF493, CACNA1D, MSH6, SEPHS1, NINL, OTUD7B, NFKB2, SLC30A4, SRD5A3,
THOC6, UBE2D1, SURF4, DNASE1L1, CAMP, RAB5A, HECW1, ZNF165, DPP9, TOGARAM1, PSMB3, CLP1, RNF112, ATP6V1B2, LEO1, LRRC1, C5orf15, SLC35A1, UPF3A, ZNF365, CLPB, FAAP24, ITGAE, ZNF429, CLEC17A,
TMUB2, CDHR2, ZBTB5, TMOD3, SINHCAF, TMEM120B, TSSK4, FOXP1, SLC38A11, IQCC, TRAFD1, GSPT1, TRAJ17, PPID, SDSL, TREX1, MSTO1, UBE2T, ATG4A, UBL7, PIP4P1, HTATIP2, ITPK1, MAP2K7, SNX10,
PRPF3, RHOQ, IFT46, TSPYL2, CLCC1, ZSWIM8, EIF4E, RANBP17, GAPVD1, CNOT12, PIGA, RPL11, HSD11B1L, NDUFC1, TAF2, FANCA, HSD17B4, CCDC170, SPTBN4, MMACHC, NFAT5, VMP1, RAP1GDS1, FAM234A, CC2D1B,
NOL10, BCO2, YBX1, SRRD, C2CD2L, IRF2BP1, MEMO1, DDX31, TTC5, NANP, IGKV1D-43, ARMC1, EFTUD2, C11orf68, FMO4, MED15, TRPM7, S100A9, OTOR, KRTAP5-5, PIBF1, GAK, HDAC3, GPCPD1, LEPR,
FBXL5, RBSN, SLC39A7, CAMK2D, ACOX1, SFXN5, NANOS3, BAP18, IBA57, MYBL1, RNF208, SON, ZNF394, NKX1-2, KIF18B, PTPN1, DDX47, NME2, MIS18BP1, PAFAH1B2, C1orf52, OXSM, PGAP2, ZNF506, TMEM222,
ZC2HC1A, LOC402624, TULP4, PRR14L, IL16, XYLT1, CYB561D1, ARPIN, GCSAM, BIRC5, BCKDHB, STX8, CACNA2D3, TIMELESS, AMHR2, TTC39A, TMEM250, PPFIA1, TMEM175, DERA, F8, ING2, PEA15, WDHD1, TUBA4B,
ZSCAN30, EPC2, BTN3A3, KDM3A, SUPV3L1, AKAP19, GCFC2, LDB1, ST3GAL2, C6orf58, ACTL6A, SORD, DNAJC3, CHD2, H2AC18, UNC13B, TSR1, TTC9, TFPI, DALRD3, SNRPD1, BACH2, MYPN, UBC, ARL3,
SFT2D2, OAF, RPL17, CHCHD3, DEPDC4, TLNRD1, APBB2, TRBJ2-7, BTBD10, ITPA, SCAI, TLX3, RBM7, KIF2A, TMC1, EIF3F, DNAJB12, ARSK, RHOT2, DRAM1, IGLV3-32, PBLD, DNLZ, PRND, COX19,
TSGA10, MICAL2, SGCE, NSL1, IFI44L, ARF6, CDK14, NUP188, DOHH, MKRN2, ANKRD54, UBE2K, PRADC1, TM6SF2, INTS13, GGA3, MOB2, LRRC47, FOS, CREB3L1, SFN, ZDHHC8, SLC16A11, EXOSC9, VAPB,
BPNT1, PSMA5, BFSP2, CKLF-CMTM1, MFSD11, NAPG, LHX4, BTF3, BLMH, DIAPH2, TMEM44, WDFY1, CEP57L1, ABCA4, GRB2, STARD9, LVRN, DCLRE1A, HOXC6, ERN1, UGT8, SLC22A23, TGFBI, STXBP3, PIK3AP1,
ZNF24, SH3BGRL2, RSBN1L, TFPT, MPZ, VAMP7, RHOT1, SF3B5, PLOD3, SQLE, RWDD2A, CRIP3, ISL2, DOC2A, ADNP, CEP131, RBBP7, ANO8, NUDCD2, PPIB, NDUFV2, FBH1, FEZF2, SPTAN1, TCL1A,
COMT, SLCO1B3, ATMIN, OOSP4B, ACAT2, MAML1, DCAF16, SLC35G1, AMDHD2, ZBTB20, DCTN4, AHSA1, NDUFS5, POLE, HARBI1, H4C1, SLC4A7, MPHOSPH10, BBLN, RNF19B, C7orf25, IFT88, MYOZ3, DDX59, KIF2B,
NIT2, DENND4C, CHFR, TSN, GSDME, MRPL55, BNIP2, KXD1, ZNF317, TMEM161A, ALDH1L1, ITIH1, ZNF197, RAMP1, HMGXB4, GYG1, ATP6AP2, SAMM50, SOX14, RHOB, UTRN, MCCC1, CROT, MAST2, POLRMT,
NDUFB4, PIGBOS1, AP2A1, CRYGN, RNF19A, ATP7B, RASGEF1B, NGDN, RHCG, TYW5, TFPI2, PLAC8, SH3BP5L, OR52M1, LSM10, HRAS, RGS12, SHC4, DIRAS2, FSCN1, PRDM10, MRO, ZDHHC23, CHERP, FCHO1,
SHISAL1, LUC7L2, RBM15B, ZNF732, TMEM208, DNAJB2, GLO1, KIAA0319L, NLRP2B, PPM1H, SLC9A1, RBM47, USP42, SNX5, POLL, VEZT, FSIP1, COPS7B, CEP76, NUBP2, DDX23, MYL1, DRC9, ARHGEF12, TRBV14,
ADNP2, NUTF2, LAMTOR4, CYREN, TNFRSF10D, PLK3, PCYT1B, DDOST, DDX55, LOC112694756, TRNAU1AP, IFT122, GTF2H1, EWSR1, GGT1, ZBTB25, TMEM63A, DNAJC25, CHAF1B, CERS5, CCDC12, AGBL4, CLSTN3, ZNF346, FARP2,
SAFB2, FBXO36, ATL1, POLR1C, SH2D3A, TSPAN2, LUC7L, ST6GAL2, SERTAD3, DPY30, USP9X, ZNF692, RPF2, AGBL5, KAZALD1, ANAPC5, PORCN, ZSCAN9, STX1A, VRTN, RPS13, MARCOL, FXR1, HSF2BP, ACBD4,
ARID5A, UBE2N, PPP2R5B, DPH2, GMPR2, SMCR8, CSE1L, MANEA, MBD5, MECR, PPP6R2, SLC38A10, TSPAN3, TRAF4, E2F3, BRPF1, RANGRF, MAPK3, TAAR9, TMEM128, RFC3, TMEM70, PRORP, ARHGAP35, CXXC5,
DISP3, GABRR3, PIAS1, TRAJ42, DEPDC1B, SAMD10, ARL14EPL, VRK2, ZDHHC12, MYBPHL, UBR3, TYMS, VPS35, OLA1, HJV, DIXDC1, RBBP9, PLK1, EIF2S1, ERP44, LRRC38, METTL26, EYA3, TRIM8, ZNF439,
XIRP2, COG7, SETX, GUF1, PPP1R16A, PCDHB6, CNN3, ZNF599, HSPB3, PEX16, ZNF473, AKAP13, CDK5RAP2, GIN1, DELE1, BST2, IFI27L2, CDIPT, MINDY1, PABIR1, PMS1, ARFGAP1, PCM1, MIB1, CLIP2,
PLS1, SFI1, RFTN1, GOSR2, PRCC, NAPB, SEMA6D, ANXA2R, RRP15, SNX3, CYP2R1, KRTAP4-2, RBFOX2, ZNF532, ACAD9, PITPNB, CEP85L, CARM1, SPDYA, FKBP3, CELF6, SSNA1, NFYA, ACADSB, CBY1,
MORC2, RPAP1, KIF11, EP300, SULF2, NR2C2AP, DIO2, FAM131A, MAGOH, KIF9, TM9SF4, BLOC1S6, PI4KA, SEC61B, MTERF2, RNF8, PPP1R8, SYNGAP1, TCF4, MX1, CCDC71, MEIOC, ETV3, DMPK, TEDC2,
FKBP14, KLHL1, SAXO2, PRSS23, CHAC2, SYT2, STX3, TOE1, TBX2, ATP11C, APOA2, TMEM138, FRYL, HINT3, ENTPD1, RPP25, PHACTR4, MYB, DSCC1, SPINK6, SMOC2, CRY2, CDON, NPIPB2, PAIP2,
SLC17A7, CCT8, DLG1, DCUN1D4, ULK4, IGLV3-27, SLC25A39, ADAM29, PPP4R3B, ACOT8, PLSCR3, ARF1, PDCD5, SELENOW, B4GALT6, MARS2, IFT54, LYRM2, SELENOM, ZXDB, PILRB, PHF19, FCAMR, ZCWPW2, HK3,
CTDNEP1, ADAP1, WDR97, C1orf198, FAM168A, RNF214, NCOR2, SLC16A13, CALML4, GTF2F2, CENPBD1P, ZNF585B, ISY1, VPS54, ZFP69B, CCNL1, PPARGC1A, APH1B, KBTBD3, FANCB, EFHD1, MDH1B, PRMT1, PET100, ABCA6,
NDUFA2, DCN, TBL1Y, BAX, CLIC1, TSACC, IGSF21, ARG2, WRAP53, EFCAB13, TGOLN2, COA6, TNPO3, TRAPPC2B, CDH26, OR5K3, NFKBIL1, HTT, TTC9C, SIRT2, ZBTB35, BOP1, SUN1, ZNF586, NLRC5,
TSPAN8, TFRC, ABHD14B, DPM3, QTMAN, ATP6V0A1, STYK1, GPRIN1, RAB13, MTCL2, DDX19B, AMD1, ATOH1, SPRYD3, KIF5A, FNDC1, RIC8B, LIMA1, NT5C, NECAB2, DDX51, ZFAND6, DERL3, KDM1A, C9orf72,
ANKLE1, NHSL3, IHH, FKBP8, NUDCD1, SPSB3, CDK6, KLLN, TCHH, USF3, ODR4, FAH, TRBJ2-2P, OSR1, ATL3, POP5, CMTR1, MPLKIP, MTUS1, CDKN1C, TRIM16L, ATR, NRN1, SLC25A19, ATAT1,
BTD, TM9SF1, BCL7B, TMEM62, SCN1A, PRRG4, LYPD5, CCDC91, CLPTM1L, THAP12, ZNF17, TRAV4, HSP90AA1, LRCH3, PRPF38A, RPS15A, ZNF705A, TBC1D8, TM4SF5, IER3IP1, DHX29, RD3L, PXDC1, PSMA7, GCN1,
MT1F, ING1, CCAR1, DNAJC10, ITGAL, CALN1, ZMYND12, PPP5D1P, ASCC1, MAPKAPK5, SFXN4, CRYBA2, IGLV7-46, EIF1AY, SLC19A2, TOB1, DYSF, FBXO34, ALPK1, MAD2L1BP, ANKLE2, ITGB1BP1, NEK4, SYNE2, GPRASP3,
RNF135, FN1, MYO9B, GPATCH2, FGD4, ARPC1B, SEC24C, CHCHD7, C2CD4A, FCRLA, CMTM8, PIP5KL1, VPS25, SMIM24, AAGAB, RNFT1, DNAH11, PCDHGA12, TSTD1, ITGB5, DGKI, CENPQ, LIMD1, IL17RC, ATP9A,
MSX1, CDK4, LIMCH1, SMCHD1, CD2AP, CIAO2A, ATP6V0A4, ZNF44, UBE2F, WBP2NL, R3HCC1, ANKRD13A, SLC41A2, HK1, MRPS12, HADHB, CACTIN, OPCML, FAM9B, WDR44, AXIN1, ZNF724, SLC25A12, BANP, APBB3,
FGL2, PPM1J, PRDM5, TADA3, BBOX1, BICDL1, CCL7, SERTAD1, ZSWIM1, NDUFA6, DBNL, NDUFB6, MS4A4E, TMEM37, SYT14, MRPL40, CKS2, ZCCHC4, LRRC37A3, CAAP1, ERH, NCAPH, RTCA, CDC37L1, HYCC2,
PPP4R3A, MICU1, UTP11, HYCC1, ARHGEF16, HOXD3, AKTIP, COX6C, ZNF860, ZNF566, GABARAP, KPNA1, STK35, TFDP2, TGIF1, COX7A2, UBASH3B, KIAA1958, DCSTAMP, GLT8D2, MAT2A, TMTC3, ZNF780B, TAFAZZIN, CARMIL3,
NUDT6, YARS1, FBXO28, GRN, THUMPD2, ERRFI1, TRBV27, CRADD, LY9, CAPN11, ZNF555, ANKRD18A, GAST, NCCRP1, GIMAP8, CRELD1, SPON2, DDIT4L, KDF1, MT-ND1, USP33, TM7SF3, ARHGEF25, RBM23, ANKRA2,
EFCAB11, PPP1R12C, CAPN14, SLCO6A1, CEP120, TRIM35, NDUFAF6, GRHL2, SLC33A2, DLGAP5, GSK3A, KIF2C, SCIN, MTBP, TMEM243, HDLBP, OTUB2, PPP1R12B, TAF5, NME7, RSRC1, ADAMTS17, GARNL3, LEMD2, NCKAP1L,
GNG3, NFIX, ACSM2B, AMBRA1, ARPIN-AP3S2, ADH4, CYP27B1, SMCO4, MLLT10, ARHGAP30, HSPA14, FLYWCH2, ABHD6, POLE2, TCP10L, ADGRB1, C12orf57, ACE2, RPL32, EP400P1, IFT172, CA14, GMPPB, ANAPC15, ST3GAL1,
CCNB1, SRSF1, GIGYF2, TRAPPC8, PRR15, MRPS10, ENO1, KCNA2, CFAP276, ZDHHC16, FUZ, ZNF597, TENT4A, SAXO5, TMCO1, SORBS2, QTRT2, GJB5, SEC23A, PLPPR5, PBXIP1, DIS3L2, GTSE1, MRPL42, PEX3,
POLD3, CWF19L1, EID1, TMEM218, EBPL, ZNF143, ARSG, PCDHGA7, NCBP2AS2, UROD, HDAC6, ZNF227, ZNF438, GIPR, ARFGAP2, BOK, PPP6R1, PKN2, PCDHA7, PYGO2, HESX1, RBM15, NOL11, ARPC4, FRS3,
CNRIP1, MEAF6, PEX5, C19orf33, NSRP1, ARL6IP4, PSMA3, CFAP100, PIGX, FOLR3, TMX1, NSMCE3, MICB, PPIH, RELCH, MYADM, LPXN, NPTN, TRAJ41, CHMP2B, SCAMP5, PTPRF, SAPCD2, VPS72, SERP1,
DNAJC30, CCDC142, CCNB3, IRF2BP2, AARSD1, NUGGC, MTRR, CNPY3, COL7A1, ZFPL1, TIMM8B, TMX3, TNFAIP1, CSHL1, MDGA1, PCDH12, FNDC4, KIF26A, POFUT4, ETFBKMT, ADAR, CD82, HOXC13, CRYGS, NUBPL,
ZNF706, PUM3, ZNRD2, DNAH8, ZFAND5, DPP8, TNFSF9, RASA2, PARP9, NR1H2, ZBTB7B, USP53, DPH6, LRRC41, DDHD2, CTU1, CD101, RPL37A, PCDH10, SLC48A1, SPICE1, TRIM25, CASK, PREPL, BRMS1,
VCPIP1, PCBP4, MAN1A2, RNF181, ANKRD61, TFB1M, SERPINB5, OPN3, DHDDS, MICAL3, LTB4R2, BCL3, RNASE11, PRKDC, ELF2, ZNF140, LMAN2, GPR137C, B4GALT5, AP1S2, LRRC8B, DNASE2B, MORN3, HOXA9, SLF1,
GPRIN2, THAP1, PRR14, TRIM34, NDUFA1, CORO1A, ASTE1, PSD4, LCP2, PALD1, LCTL, TRIP12, OPN5, TMEM130, DICER1, SNX4, DFFA, CHD4, DYM, LIN7A, SH3KBP1, TAMALIN, DIS3L, C13orf42, CENPT,
PRSS2, ORC5, TCEA1, TRAJ57, KATNBL1, BLVRA, PDZRN4, CARD8, DRG2, RELL2, ITGA6, BAMBI, TNPO2, KIF22, RIIAD1, ADHFE1, CCDC163, FOXK2, GABRA5, STAT1, ZNF283, KIF3C, CYCS, SUCLG1, LPAR5,
CDKAL1, PCLAF, ZCRB1, FAM220A, PMEL, THBD, EED, KICS2, TFE3, H2BC15, TBL1X, C1QBP, GPC1, FYB1, ZNF792, DGLUCY, CENPK, TXNDC15, ASF1A, CEP63, ZFP28, DCAF11, RMND1, LYSMD4, TKTL2,
VLDLR, ROPN1, INTS4, NEDD1, ABL1, RMI2, ELOF1, NAF1, LSM6, GLMN, TCAF1, NCR2, ACVR1, CORO6, RSPO2, FECH, VAT1L, ZNF414, LCN8, MYEOV, IL5RA, TAFA5, COMMD3, GRXCR1, SOX18
